Organism: Mus musculus
Source: miEAA, miRTarBase mature

microRNAs (2):
mmu-miR-362-5p mmu-miR-124-3p

microRNA set: Rab1
